Channelopathies
Homo sapiens, DisGeNET, all sources

UMLS: C1720983
Class: Disease or Syndrome

Score 0.1 to 0.3 (2):
- SCN4A (sodium voltage-gated channel alpha subunit 4)
- SCN5A (sodium voltage-gated channel alpha subunit 5)

Score below 0.1, mostly text-mined (92):
- KCNQ1 (potassium voltage-gated channel subfamily Q member 1)
- CACNA1A (calcium voltage-gated channel subunit alpha1 A)
- SCN1A (sodium voltage-gated channel alpha subunit 1)
- SCN9A (sodium voltage-gated channel alpha subunit 9)
- TRPV4 (transient receptor potential cation channel subfamily V member 4)
- RYR2 (ryanodine receptor 2)
- KCNK3 (potassium two pore domain channel subfamily K member 3)
- AQP4 (aquaporin 4)
- GCK (glucokinase)
- STIM1 (stromal interaction molecule 1)
- TYRP1 (tyrosinase related protein 1)
- TBPL1 (TATA-box binding protein like 1)
- CFTR (CF transmembrane conductance regulator)
- CLCN1 (chloride voltage-gated channel 1)
- CLIC2 (CLIC family member 2)
- GLUD1 (glutamate dehydrogenase 1)
- HADH (hydroxyacyl-CoA dehydrogenase)
- IDS (iduronate 2-sulfatase)
- KCNA5 (potassium voltage-gated channel subfamily A member 5)
- KCNH2 (potassium voltage-gated channel subfamily H member 2)
- KCNJ6 (potassium inwardly rectifying channel subfamily J member 6)
- KCNJ10 (potassium inwardly rectifying channel subfamily J member 10)
- PKP2 (plakophilin 2)
- ABCC8 (ATP binding cassette subfamily C member 8)
- KCNE2 (potassium voltage-gated channel subfamily E regulatory subunit 2)
- ABCC9 (ATP binding cassette subfamily C member 9)
- TRPM4 (transient receptor potential cation channel subfamily M member 4)
- SHANK3 (SH3 and multiple ankyrin repeat domains 3)
- NALCN (sodium leak channel, non-selective)
- KCNJ18 (potassium inwardly rectifying channel subfamily J member 18)
- ANK2 (ankyrin 2)
- ATP1A2 (ATPase Na+/K+ transporting subunit alpha 2)
- ATP1A3 (ATPase Na+/K+ transporting subunit alpha 3)
- CACNA1C (calcium voltage-gated channel subunit alpha1 C)
- CACNA1D (calcium voltage-gated channel subunit alpha1 D)
- CACNA1F (calcium voltage-gated channel subunit alpha1 F)
- CACNA1S (calcium voltage-gated channel subunit alpha1 S)
- CACNA2D1 (calcium voltage-gated channel auxiliary subunit alpha2delta 1)
- CAV1 (caveolin 1)
- CLCA1 (chloride channel accessory 1)
- CLCN2 (chloride voltage-gated channel 2)
- CLCN5 (Cl-/H+ antiporter 5)
- CMA1 (chymase 1)
- CNGA3 (cyclic nucleotide gated channel subunit alpha 3)
- EGR1 (early growth response 1)
- CBLIF (cobalamin binding intrinsic factor)
- GJB1 (gap junction protein beta 1)
- HSD17B10 (hydroxysteroid 17-beta dehydrogenase 10)
- UBE2K (ubiquitin conjugating enzyme E2 K)
- HLA-DRB5 (major histocompatibility complex, class II, DR beta 5)
- HSPB2 (heat shock protein family B (small) member 2)
- INSR (insulin receptor)
- KCNA2 (potassium voltage-gated channel subfamily A member 2)
- KCNA4 (potassium voltage-gated channel subfamily A member 4)
- KCNE1 (potassium voltage-gated channel subfamily E regulatory subunit 1)
- KCNJ2 (potassium inwardly rectifying channel subfamily J member 2)
- KCNJ3 (potassium inwardly rectifying channel subfamily J member 3)
- KCNJ5 (potassium inwardly rectifying channel subfamily J member 5)
- KCNJ11 (potassium inwardly rectifying channel subfamily J member 11)
- KCNK2 (potassium two pore domain channel subfamily K member 2)
- KCNMA1 (potassium calcium-activated channel subfamily M alpha 1)
- MECP2 (methyl-CpG binding protein 2)
- TRPM1 (transient receptor potential cation channel subfamily M member 1)
- MT-ATP6 (mitochondrially encoded ATP synthase 6)
- P2RX7 (purinergic receptor P2X 7)
- PDC (phosducin)
- PMM2 (phosphomannomutase 2)
- ATXN1 (ataxin 1)
- SCD (stearoyl-CoA desaturase)
- SCN3A (sodium voltage-gated channel alpha subunit 3)
- SCN10A (sodium voltage-gated channel alpha subunit 10)
- SLC2A1 (solute carrier family 2 member 1)
- SLC16A1 (solute carrier family 16 member 1)
- SPG7 (SPG7 matrix AAA peptidase subunit, paraplegin)
- MHS3 (Malignant hyperthermia susceptibility 3)
- KCNE3 (potassium voltage-gated channel subfamily E regulatory subunit 3)
- AKAP9 (A-kinase anchoring protein 9)
- FST (follistatin)
- SCN11A (sodium voltage-gated channel alpha subunit 11)
- PANX1 (pannexin 1)
- MCAT (malonyl-CoA-acyl carrier protein transacylase)
- MCTS1 (MCTS1 re-initiation and release factor)
- SEC61A1 (SEC61 translocon subunit alpha 1)
- CNGB3 (cyclic nucleotide gated channel subunit beta 3)
- ANO1 (anoctamin 1)
- LGALS14 (galectin 14)
- UNC79 (unc-79 subunit of NALCN channel complex)
- HVCN1 (hydrogen voltage gated channel 1)
- ASB10 (ankyrin repeat and SOCS box containing 10)
- UNC80 (unc-80 subunit of NALCN channel complex)
- HCN1 (hyperpolarization activated cyclic nucleotide gated potassium channel 1)
- MALAT1 (metastasis associated lung adenocarcinoma transcript 1)
